Organism: Dictyostelium discoideum
Source: Gene Ontology annotations
Aspect: biological process
Evidence codes: IBA biological aspect of ancestor; IEA electronic annotation; ISS sequence or structural similarity

Genes annotated directly (2):
- alaS (alanine-tRNA ligase): acts upstream of or within, ISS | involved in, IEA; IBA
- malaS (alanine-tRNA ligase): acts upstream of or within, ISS | involved in, IEA; IBA

GO term: alanyl-tRNA aminoacylation
The process of coupling alanine to alanyl-tRNA, catalyzed by alanyl-tRNA synthetase. The alanyl-tRNA synthetase is a class-II synthetases. The activated amino acid is transferred to the 3'-OH group of an alanine accetping tRNA.
Identifier: GO:0006419
Parent terms: is a tRNA aminoacylation for protein translation
